Organism: Homo sapiens
Source: Harmonizome dataset HMDB Metabolites of Enzymes
Set type: metabolite
Association: protein-metabolite associations by manual literature curation
Measurement: association by literature curation

Genes (108):
PLCD4, AKAP13, AGK, CDC42BPB, PLPP1, PRKCB, CDS1, DGAT1, PNLIPRP2, TRPC6, DGKK, ROCK1, LIPC, DAGLA, KSR2, PLCE1, PLPP3, DGKI, TNS2, DGKG, RASGRP1, STAC3, ARHGEF28, BRAF, PNLIP,
DGKA, RAPGEF2, PLCB4, PRKCI, ARAF, DGKB, LIPF, MOGAT2, UNC13B, PLEKHM1, SGMS1, DGKD, LIPE, SLC27A1, PGS1, VAV2, PNLIPRP1, PRKCA, PLCZ1, AWAT1, PLCH1, LIPG, PITPNM1, PRKCH, PRKCG,
PRKCZ, PLCB3, PRKCE, DGKQ, RASSF1, TRPC3, PRKCD, PRKD3, MOGAT3, ARHGAP29, ARHGEF2, PNPLA4, PRKD2, RASGRP4, DAGLB, DGKE, PRKD1, GAL3ST1, CDS2, DGAT2L6, DGKH, CDC42BPA, KSR1, PLPP2, CDIPT,
TRPC7, SGMS2, CHPT1, CIT, PNLIPRP3, VAV3, PNPLA2, UNC13C, CEL, UNC13A, PRKCQ, MYO9B, ARHGAP45, RASGRP2, LPL, PLCB1, PCYT1A, PLEKHM3, AWAT2, DEF8, PLCG1, MOGAT1, PLCD3, GMIP, PLCD1,
PLCG2, DGAT2, PLCH2, CDC42BPG, RAF1, ROCK2, PNPLA3, PLCB2

Gene list: DG(15:0/0:0/22:5n3)
Link: http://www.hmdb.ca/metabolites/HMDB56007
